# 17069664-SuppTable3

Organism: Homo sapiens
Source: Harmonizome dataset GeneSigDB Published Gene Signatures
Set type: PubMedID
Association: gene-PubMedID associations by PubMedID of publication reporting gene signature
Measurement: association by data aggregation

Genes (103):
PFKP SERPINE1 MPP2 RAB20 NDRG1 HK2 ALKBH1 RORA FAM13A CA9 LDHA DDIT4 LNPK LDHC DUSP10 DPYSL2 PPFIA4 EGLN3 BHLHE41 CEP250 BHLHE40 CLEC2B PLIN2 SRGAP2 ANKZF1
P4HA2 CCL28 SLC25A42 CRABP2 PDK1 NARF CDK18 CAV1 HAUS6 CKB ANGPTL4 NAB2 GPI UBE2O ARL6IP1 THOP1 CNTNAP1 HEMGN OLR1 PGK1 MTMR11 DEPP1 INSIG2 ANG PLOD1
FBXO32 ENPP3 GPRC5A GNRH1 GAL3ST1 ITPR1 TMCC1 PMP22 PRODH KDM3A PLXNB3 PLOD2 DPYSL4 FAM162A WIPF1 MKNK2 SLC6A3 PLEKHA2 STRBP WSB1 FGF11 BNIP3L SLC2A3 SLC2A1 SLC6A8
ERO1A POU5F1 PIK3R4 ZNF777 CALHM6 SEMA4B STC2 VTA1 PPL CTSF BRCA2 UFL1 CSRP2 IGFBP3 SULT4A1 ADM ARRDC3 JAG2 PFKFB3 SLC1A6 SLC16A3 LPIN2 ZEB2 ARFGEF3 LOX
GYS1 STC1 C14orf132

Study: PMID:17069664
Link: http://genesigdb.org/genesigdb/signaturedetail.jsp?signatureId=17069664-SuppTable3
